# positive regulation of reactive oxygen species metabolic process (GO:2000379)

Organism: Homo sapiens
Source: miEAA, GO Annotations indirect mature

microRNAs (817):
hsa-let-7a-5p, hsa-let-7b-5p, hsa-let-7c-5p, hsa-let-7d-5p, hsa-let-7e-5p, hsa-let-7f-2-3p, hsa-let-7f-5p, hsa-let-7g-5p, hsa-let-7i-5p, hsa-miR-1-3p, hsa-miR-100-5p, hsa-miR-101-3p, hsa-miR-105-5p, hsa-miR-106a-3p, hsa-miR-106a-5p, hsa-miR-106b-5p, hsa-miR-10b-5p, hsa-miR-1183, hsa-miR-1185-1-3p, hsa-miR-1185-2-3p, hsa-miR-1197, hsa-miR-1200, hsa-miR-1205, hsa-miR-1206, hsa-miR-1207-5p,
hsa-miR-1208, hsa-miR-122-5p, hsa-miR-1224-3p, hsa-miR-1225-3p, hsa-miR-1228-3p, hsa-miR-1229-3p, hsa-miR-1233-5p, hsa-miR-1234-3p, hsa-miR-1236-3p, hsa-miR-1237-5p, hsa-miR-124-3p, hsa-miR-1247-3p, hsa-miR-1248, hsa-miR-1249-5p, hsa-miR-1250-3p, hsa-miR-1252-3p, hsa-miR-1253, hsa-miR-1255a, hsa-miR-1255b-5p, hsa-miR-125a-3p, hsa-miR-125a-5p, hsa-miR-125b-1-3p, hsa-miR-125b-5p, hsa-miR-1260a, hsa-miR-1260b,
hsa-miR-1264, hsa-miR-1265, hsa-miR-1267, hsa-miR-1273h-5p, hsa-miR-1275, hsa-miR-1276, hsa-miR-128-3p, hsa-miR-1281, hsa-miR-1285-3p, hsa-miR-1288-3p, hsa-miR-129-5p, hsa-miR-1293, hsa-miR-1296-3p, hsa-miR-1304-3p, hsa-miR-1304-5p, hsa-miR-1305, hsa-miR-1306-5p, hsa-miR-130a-3p, hsa-miR-130b-3p, hsa-miR-132-3p, hsa-miR-1321, hsa-miR-133a-3p, hsa-miR-1343-3p, hsa-miR-1343-5p, hsa-miR-135b-3p,
hsa-miR-141-3p, hsa-miR-142-5p, hsa-miR-143-3p, hsa-miR-143-5p, hsa-miR-145-5p, hsa-miR-146a-5p, hsa-miR-146b-3p, hsa-miR-146b-5p, hsa-miR-147a, hsa-miR-148a-3p, hsa-miR-148b-3p, hsa-miR-149-3p, hsa-miR-150-3p, hsa-miR-150-5p, hsa-miR-151a-5p, hsa-miR-152-3p, hsa-miR-153-5p, hsa-miR-1537-5p, hsa-miR-155-3p, hsa-miR-155-5p, hsa-miR-15a-5p, hsa-miR-15b-5p, hsa-miR-16-5p, hsa-miR-17-5p, hsa-miR-181a-2-3p,
hsa-miR-181a-5p, hsa-miR-181c-5p, hsa-miR-181d-5p, hsa-miR-182-5p, hsa-miR-1825, hsa-miR-1827, hsa-miR-183-5p, hsa-miR-184, hsa-miR-185-5p, hsa-miR-186-3p, hsa-miR-186-5p, hsa-miR-18a-3p, hsa-miR-18a-5p, hsa-miR-1908-5p, hsa-miR-1909-3p, hsa-miR-1909-5p, hsa-miR-190a-3p, hsa-miR-1910-3p, hsa-miR-1911-3p, hsa-miR-1913, hsa-miR-194-3p, hsa-miR-195-5p, hsa-miR-196a-5p, hsa-miR-196b-5p, hsa-miR-1972,
hsa-miR-1976, hsa-miR-198, hsa-miR-199a-3p, hsa-miR-19a-3p, hsa-miR-19b-3p, hsa-miR-200a-3p, hsa-miR-202-3p, hsa-miR-202-5p, hsa-miR-203a-3p, hsa-miR-203a-5p, hsa-miR-204-5p, hsa-miR-205-5p, hsa-miR-2054, hsa-miR-208a-3p, hsa-miR-208b-3p, hsa-miR-20a-5p, hsa-miR-20b-5p, hsa-miR-21-5p, hsa-miR-211-3p, hsa-miR-211-5p, hsa-miR-2110, hsa-miR-2115-5p, hsa-miR-212-3p, hsa-miR-214-3p, hsa-miR-214-5p,
hsa-miR-215-3p, hsa-miR-216a-5p, hsa-miR-22-3p, hsa-miR-221-3p, hsa-miR-221-5p, hsa-miR-222-3p, hsa-miR-223-3p, hsa-miR-224-3p, hsa-miR-224-5p, hsa-miR-2276-3p, hsa-miR-2276-5p, hsa-miR-2277-3p, hsa-miR-2355-5p, hsa-miR-2392, hsa-miR-23b-5p, hsa-miR-24-3p, hsa-miR-2467-3p, hsa-miR-25-3p, hsa-miR-25-5p, hsa-miR-2682-3p, hsa-miR-2682-5p, hsa-miR-26a-1-3p, hsa-miR-26b-5p, hsa-miR-27a-3p, hsa-miR-27b-3p,
hsa-miR-28-3p, hsa-miR-28-5p, hsa-miR-297, hsa-miR-298, hsa-miR-299-5p, hsa-miR-29a-3p, hsa-miR-29b-3p, hsa-miR-29c-3p, hsa-miR-300, hsa-miR-301a-3p, hsa-miR-301b-3p, hsa-miR-302a-3p, hsa-miR-302b-3p, hsa-miR-302d-3p, hsa-miR-3064-3p, hsa-miR-3065-5p, hsa-miR-30a-3p, hsa-miR-30a-5p, hsa-miR-30b-3p, hsa-miR-30b-5p, hsa-miR-30c-5p, hsa-miR-30d-5p, hsa-miR-30e-5p, hsa-miR-3120-3p, hsa-miR-3121-3p,
hsa-miR-3122, hsa-miR-3125, hsa-miR-3126-5p, hsa-miR-3135b, hsa-miR-3137, hsa-miR-3139, hsa-miR-3149, hsa-miR-3150a-3p, hsa-miR-3150b-3p, hsa-miR-3152-5p, hsa-miR-3153, hsa-miR-3155a, hsa-miR-3155b, hsa-miR-3160-3p, hsa-miR-3161, hsa-miR-3163, hsa-miR-3164, hsa-miR-3165, hsa-miR-3169, hsa-miR-3170, hsa-miR-3173-3p, hsa-miR-3174, hsa-miR-3175, hsa-miR-3177-3p, hsa-miR-3179,
hsa-miR-3180, hsa-miR-3180-3p, hsa-miR-3190-3p, hsa-miR-3194-3p, hsa-miR-3194-5p, hsa-miR-3196, hsa-miR-3200-5p, hsa-miR-3202, hsa-miR-320a-3p, hsa-miR-320c, hsa-miR-323a-3p, hsa-miR-323a-5p, hsa-miR-324-3p, hsa-miR-324-5p, hsa-miR-328-5p, hsa-miR-329-3p, hsa-miR-330-3p, hsa-miR-331-5p, hsa-miR-335-3p, hsa-miR-335-5p, hsa-miR-337-3p, hsa-miR-33a-3p, hsa-miR-345-5p, hsa-miR-34a-5p, hsa-miR-34b-3p,
hsa-miR-34b-5p, hsa-miR-34c-5p, hsa-miR-3529-3p, hsa-miR-3606-5p, hsa-miR-3609, hsa-miR-3611, hsa-miR-3612, hsa-miR-3613-3p, hsa-miR-3614-5p, hsa-miR-3616-3p, hsa-miR-3617-5p, hsa-miR-363-3p, hsa-miR-363-5p, hsa-miR-3652, hsa-miR-3655, hsa-miR-3659, hsa-miR-365a-3p, hsa-miR-365b-3p, hsa-miR-3663-3p, hsa-miR-3665, hsa-miR-3666, hsa-miR-3668, hsa-miR-367-5p, hsa-miR-3671, hsa-miR-3672,
hsa-miR-3689a-3p, hsa-miR-3689b-3p, hsa-miR-3689c, hsa-miR-3689d, hsa-miR-370-3p, hsa-miR-3714, hsa-miR-371b-5p, hsa-miR-372-3p, hsa-miR-373-3p, hsa-miR-373-5p, hsa-miR-374a-5p, hsa-miR-375-3p, hsa-miR-376c-3p, hsa-miR-377-3p, hsa-miR-377-5p, hsa-miR-378a-3p, hsa-miR-378a-5p, hsa-miR-378g, hsa-miR-379-3p, hsa-miR-380-3p, hsa-miR-3910, hsa-miR-3915, hsa-miR-3916, hsa-miR-3922-5p, hsa-miR-3927-3p,
hsa-miR-3928-3p, hsa-miR-3929, hsa-miR-3934-5p, hsa-miR-3937, hsa-miR-3978, hsa-miR-409-3p, hsa-miR-410-3p, hsa-miR-411-3p, hsa-miR-411-5p, hsa-miR-423-3p, hsa-miR-424-5p, hsa-miR-4252, hsa-miR-4254, hsa-miR-4257, hsa-miR-4260, hsa-miR-4265, hsa-miR-4267, hsa-miR-4268, hsa-miR-4270, hsa-miR-4271, hsa-miR-4276, hsa-miR-4279, hsa-miR-4281, hsa-miR-4282, hsa-miR-4286,
hsa-miR-4287, hsa-miR-4289, hsa-miR-4290, hsa-miR-4291, hsa-miR-4294, hsa-miR-4295, hsa-miR-4296, hsa-miR-4302, hsa-miR-4306, hsa-miR-4310, hsa-miR-4316, hsa-miR-4322, hsa-miR-4324, hsa-miR-4329, hsa-miR-433-3p, hsa-miR-4418, hsa-miR-4423-5p, hsa-miR-4430, hsa-miR-4434, hsa-miR-4436a, hsa-miR-4436b-3p, hsa-miR-4437, hsa-miR-4438, hsa-miR-4441, hsa-miR-4443,
hsa-miR-4450, hsa-miR-4451, hsa-miR-4454, hsa-miR-4455, hsa-miR-4458, hsa-miR-4469, hsa-miR-4478, hsa-miR-4482-3p, hsa-miR-4483, hsa-miR-4485-5p, hsa-miR-4487, hsa-miR-4488, hsa-miR-4495, hsa-miR-449a, hsa-miR-449b-3p, hsa-miR-449b-5p, hsa-miR-449c-5p, hsa-miR-4500, hsa-miR-4504, hsa-miR-4505, hsa-miR-450a-2-3p, hsa-miR-4510, hsa-miR-4516, hsa-miR-4519, hsa-miR-4524a-3p,
hsa-miR-4524b-3p, hsa-miR-4527, hsa-miR-4528, hsa-miR-4531, hsa-miR-4533, hsa-miR-4537, hsa-miR-454-3p, hsa-miR-455-3p, hsa-miR-4632-3p, hsa-miR-4632-5p, hsa-miR-4633-3p, hsa-miR-4637, hsa-miR-4640-5p, hsa-miR-4643, hsa-miR-4644, hsa-miR-4645-5p, hsa-miR-4648, hsa-miR-4649-3p, hsa-miR-4650-3p, hsa-miR-4650-5p, hsa-miR-4651, hsa-miR-4653-3p, hsa-miR-4654, hsa-miR-4655-5p, hsa-miR-4658,
hsa-miR-4659a-3p, hsa-miR-4659b-3p, hsa-miR-4665-5p, hsa-miR-4668-5p, hsa-miR-4673, hsa-miR-4674, hsa-miR-4676-5p, hsa-miR-4678, hsa-miR-4680-5p, hsa-miR-4681, hsa-miR-4682, hsa-miR-4685-3p, hsa-miR-4689, hsa-miR-4690-3p, hsa-miR-4695-3p, hsa-miR-4697-3p, hsa-miR-4697-5p, hsa-miR-4700-3p, hsa-miR-4706, hsa-miR-4712-3p, hsa-miR-4715-3p, hsa-miR-4716-3p, hsa-miR-4717-3p, hsa-miR-4718, hsa-miR-4719,
hsa-miR-4721, hsa-miR-4722-5p, hsa-miR-4724-5p, hsa-miR-4725-3p, hsa-miR-4726-5p, hsa-miR-4728-5p, hsa-miR-4731-5p, hsa-miR-4732-5p, hsa-miR-4735-5p, hsa-miR-4736, hsa-miR-4739, hsa-miR-4740-3p, hsa-miR-4747-5p, hsa-miR-4749-5p, hsa-miR-4753-5p, hsa-miR-4756-5p, hsa-miR-4762-5p, hsa-miR-4763-3p, hsa-miR-4768-3p, hsa-miR-4769-5p, hsa-miR-4770, hsa-miR-4772-3p, hsa-miR-4773, hsa-miR-4774-3p, hsa-miR-4775,
hsa-miR-4778-3p, hsa-miR-4779, hsa-miR-4784, hsa-miR-4795-5p, hsa-miR-4796-3p, hsa-miR-4797-5p, hsa-miR-484, hsa-miR-485-5p, hsa-miR-486-3p, hsa-miR-487b-3p, hsa-miR-488-3p, hsa-miR-491-5p, hsa-miR-493-5p, hsa-miR-495-3p, hsa-miR-497-5p, hsa-miR-498-5p, hsa-miR-4999-5p, hsa-miR-499a-5p, hsa-miR-5000-3p, hsa-miR-5003-5p, hsa-miR-5008-5p, hsa-miR-503-5p, hsa-miR-504-3p, hsa-miR-504-5p, hsa-miR-505-3p,
hsa-miR-505-5p, hsa-miR-506-3p, hsa-miR-506-5p, hsa-miR-5088-3p, hsa-miR-509-3-5p, hsa-miR-509-5p, hsa-miR-512-5p, hsa-miR-513b-3p, hsa-miR-513b-5p, hsa-miR-515-3p, hsa-miR-515-5p, hsa-miR-518a-5p, hsa-miR-518c-3p, hsa-miR-5193, hsa-miR-5196-3p, hsa-miR-5196-5p, hsa-miR-5197-3p, hsa-miR-5197-5p, hsa-miR-519a-3p, hsa-miR-519b-3p, hsa-miR-519c-3p, hsa-miR-519d-3p, hsa-miR-519e-3p, hsa-miR-519e-5p, hsa-miR-520a-3p,
hsa-miR-520b-3p, hsa-miR-520h, hsa-miR-522-3p, hsa-miR-526b-3p, hsa-miR-527, hsa-miR-532-3p, hsa-miR-532-5p, hsa-miR-541-5p, hsa-miR-542-3p, hsa-miR-544b, hsa-miR-545-3p, hsa-miR-548ac, hsa-miR-548ae-3p, hsa-miR-548ah-3p, hsa-miR-548ah-5p, hsa-miR-548aj-3p, hsa-miR-548am-3p, hsa-miR-548aq-3p, hsa-miR-548aw, hsa-miR-548bb-3p, hsa-miR-548c-3p, hsa-miR-548d-3p, hsa-miR-548e-3p, hsa-miR-548e-5p, hsa-miR-548h-3p,
hsa-miR-548j-3p, hsa-miR-548m, hsa-miR-548u, hsa-miR-548x-3p, hsa-miR-548z, hsa-miR-551b-5p, hsa-miR-5571-5p, hsa-miR-5572, hsa-miR-558, hsa-miR-5584-5p, hsa-miR-5586-3p, hsa-miR-5587-3p, hsa-miR-5590-3p, hsa-miR-567, hsa-miR-5680, hsa-miR-5681a, hsa-miR-5681b, hsa-miR-5685, hsa-miR-5688, hsa-miR-5693, hsa-miR-5694, hsa-miR-5696, hsa-miR-5698, hsa-miR-570-3p, hsa-miR-5701,
hsa-miR-5702, hsa-miR-5703, hsa-miR-572, hsa-miR-574-5p, hsa-miR-575, hsa-miR-576-5p, hsa-miR-578, hsa-miR-5787, hsa-miR-579-3p, hsa-miR-581, hsa-miR-582-5p, hsa-miR-583, hsa-miR-585-5p, hsa-miR-589-3p, hsa-miR-590-3p, hsa-miR-590-5p, hsa-miR-595, hsa-miR-599, hsa-miR-605-5p, hsa-miR-606, hsa-miR-607, hsa-miR-6074, hsa-miR-6077, hsa-miR-6079, hsa-miR-608,
hsa-miR-6081, hsa-miR-6086, hsa-miR-6088, hsa-miR-6089, hsa-miR-610, hsa-miR-612, hsa-miR-6124, hsa-miR-6127, hsa-miR-6129, hsa-miR-6130, hsa-miR-6132, hsa-miR-6133, hsa-miR-615-3p, hsa-miR-615-5p, hsa-miR-616-5p, hsa-miR-6165, hsa-miR-619-3p, hsa-miR-622, hsa-miR-625-5p, hsa-miR-629-3p, hsa-miR-630, hsa-miR-637, hsa-miR-638, hsa-miR-639, hsa-miR-641,
hsa-miR-642a-3p, hsa-miR-642a-5p, hsa-miR-642b-3p, hsa-miR-643, hsa-miR-645, hsa-miR-648, hsa-miR-6499-3p, hsa-miR-650, hsa-miR-6500-3p, hsa-miR-6500-5p, hsa-miR-6501-3p, hsa-miR-6501-5p, hsa-miR-6503-5p, hsa-miR-6508-3p, hsa-miR-6511a-5p, hsa-miR-6515-5p, hsa-miR-6516-5p, hsa-miR-654-3p, hsa-miR-655-3p, hsa-miR-656-3p, hsa-miR-657, hsa-miR-660-3p, hsa-miR-662, hsa-miR-663a, hsa-miR-664b-3p,
hsa-miR-665, hsa-miR-668-3p, hsa-miR-6721-5p, hsa-miR-6722-3p, hsa-miR-6730-5p, hsa-miR-6731-5p, hsa-miR-6732-5p, hsa-miR-6733-3p, hsa-miR-6733-5p, hsa-miR-6735-5p, hsa-miR-6736-3p, hsa-miR-6737-5p, hsa-miR-6739-5p, hsa-miR-6740-5p, hsa-miR-6742-3p, hsa-miR-6745, hsa-miR-6746-5p, hsa-miR-6747-3p, hsa-miR-6749-3p, hsa-miR-6749-5p, hsa-miR-675-3p, hsa-miR-6751-5p, hsa-miR-6752-3p, hsa-miR-6752-5p, hsa-miR-6753-3p,
hsa-miR-6753-5p, hsa-miR-6754-5p, hsa-miR-6756-5p, hsa-miR-6757-3p, hsa-miR-6758-3p, hsa-miR-6758-5p, hsa-miR-6759-3p, hsa-miR-6759-5p, hsa-miR-6760-3p, hsa-miR-6760-5p, hsa-miR-6761-5p, hsa-miR-6763-5p, hsa-miR-6765-3p, hsa-miR-6765-5p, hsa-miR-6766-5p, hsa-miR-6770-5p, hsa-miR-6771-5p, hsa-miR-6773-3p, hsa-miR-6777-3p, hsa-miR-6777-5p, hsa-miR-6778-3p, hsa-miR-6778-5p, hsa-miR-6779-5p, hsa-miR-6780a-5p, hsa-miR-6780b-5p,
hsa-miR-6781-3p, hsa-miR-6783-3p, hsa-miR-6783-5p, hsa-miR-6785-5p, hsa-miR-6787-3p, hsa-miR-6787-5p, hsa-miR-6790-5p, hsa-miR-6791-3p, hsa-miR-6794-5p, hsa-miR-6795-5p, hsa-miR-6796-5p, hsa-miR-6797-5p, hsa-miR-6798-5p, hsa-miR-6799-5p, hsa-miR-6801-5p, hsa-miR-6802-5p, hsa-miR-6803-3p, hsa-miR-6803-5p, hsa-miR-6804-3p, hsa-miR-6805-5p, hsa-miR-6806-5p, hsa-miR-6808-5p, hsa-miR-6812-3p, hsa-miR-6812-5p, hsa-miR-6815-5p,
hsa-miR-6816-5p, hsa-miR-6818-3p, hsa-miR-6818-5p, hsa-miR-6819-5p, hsa-miR-6820-3p, hsa-miR-6824-5p, hsa-miR-6825-5p, hsa-miR-6827-5p, hsa-miR-6828-3p, hsa-miR-6829-3p, hsa-miR-6831-3p, hsa-miR-6831-5p, hsa-miR-6832-5p, hsa-miR-6834-5p, hsa-miR-6835-5p, hsa-miR-6836-3p, hsa-miR-6836-5p, hsa-miR-6838-5p, hsa-miR-6841-5p, hsa-miR-6842-5p, hsa-miR-6847-5p, hsa-miR-6851-5p, hsa-miR-6852-5p, hsa-miR-6854-5p, hsa-miR-6855-5p,
hsa-miR-6856-5p, hsa-miR-6857-5p, hsa-miR-6858-3p, hsa-miR-6858-5p, hsa-miR-6859-5p, hsa-miR-6864-3p, hsa-miR-6865-5p, hsa-miR-6867-3p, hsa-miR-6867-5p, hsa-miR-6873-5p, hsa-miR-6874-5p, hsa-miR-6875-5p, hsa-miR-6879-5p, hsa-miR-6880-5p, hsa-miR-6882-3p, hsa-miR-6882-5p, hsa-miR-6883-5p, hsa-miR-6884-5p, hsa-miR-6885-5p, hsa-miR-6886-3p, hsa-miR-6887-3p, hsa-miR-6887-5p, hsa-miR-6889-5p, hsa-miR-6890-3p, hsa-miR-6891-5p,
hsa-miR-6892-3p, hsa-miR-6893-3p, hsa-miR-6893-5p, hsa-miR-6895-5p, hsa-miR-7-1-3p, hsa-miR-7-2-3p, hsa-miR-7-5p, hsa-miR-708-5p, hsa-miR-7107-3p, hsa-miR-7107-5p, hsa-miR-7109-5p, hsa-miR-7110-5p, hsa-miR-7113-3p, hsa-miR-7150, hsa-miR-7151-3p, hsa-miR-7157-5p, hsa-miR-7159-3p, hsa-miR-7159-5p, hsa-miR-7160-5p, hsa-miR-7161-5p, hsa-miR-7162-3p, hsa-miR-744-3p, hsa-miR-744-5p, hsa-miR-758-3p, hsa-miR-760,
hsa-miR-764, hsa-miR-766-5p, hsa-miR-767-3p, hsa-miR-767-5p, hsa-miR-7704, hsa-miR-7843-5p, hsa-miR-7847-3p, hsa-miR-7849-3p, hsa-miR-7852-3p, hsa-miR-7853-5p, hsa-miR-7974, hsa-miR-802, hsa-miR-8055, hsa-miR-8071, hsa-miR-8073, hsa-miR-8078, hsa-miR-8084, hsa-miR-8085, hsa-miR-8485, hsa-miR-873-3p, hsa-miR-877-5p, hsa-miR-892c-5p, hsa-miR-9-3p, hsa-miR-9-5p, hsa-miR-921,
hsa-miR-92a-1-5p, hsa-miR-92a-2-5p, hsa-miR-92a-3p, hsa-miR-92b-3p, hsa-miR-93-3p, hsa-miR-93-5p, hsa-miR-937-5p, hsa-miR-938, hsa-miR-939-3p, hsa-miR-939-5p, hsa-miR-940, hsa-miR-942-5p, hsa-miR-95-3p, hsa-miR-9500, hsa-miR-96-3p, hsa-miR-96-5p, hsa-miR-98-5p
